PD217898
Homo sapiens, Probes & Drugs

Targets (11):
- AMPC: biochemical pActivity 4.1
- GRM5 (glutamate metabotropic receptor 5): cellular pActivity 4.82
- HSD17B10 (hydroxysteroid 17-beta dehydrogenase 10): biochemical pActivity 4.45
- KDM4E (lysine demethylase 4E): biochemical pActivity 4.45
- NPC1 (NPC intracellular cholesterol transporter 1): biochemical pActivity 6.35
- PHKA2 (phosphorylase kinase regulatory subunit alpha 2): biochemical pActivity 4.9
- PKM (pyruvate kinase M1/2): biochemical pActivity 4.95
- RAB9A (RAB9A, member RAS oncogene family): biochemical pActivity 6.5
- RORC (RAR related orphan receptor C): biochemical pActivity 5.4
- SMN1 (survival of motor neuron 1, telomeric): biochemical pActivity 4.85
- TP53 (tumor protein p53): biochemical pActivity 5.6
